ERF104 binding targets
Arabidopsis thaliana, Plant Cistrome DAP-seq (O'Malley et al. 2016)

Family: AP2EREBP
Product: ethylene response factor 104
GEO sample: GSM1925086
Assay: DAP-seq on PCR-amplified, unmethylated leaf genomic DNA
Peaks: 319
Target rule: peak summit from 1,000 bp upstream to 200 bp downstream of the gene start

Genes with a peak near their start (123):
2-Cys Prx B, AGP23, ALKBH2, AT1G01453, AT1G04945, AT1G10770, AT1G11630, AT1G11640, AT1G11930, AT1G12030, AT1G13380, AT1G14780, AT1G15810, AT1G15900, AT1G16650, AT1G20290, AT1G23390, AT1G26100, AT1G34315, AT1G47497, AT1G48200, AT1G48210, AT1G48750, AT1G49405, AT1G51370,
AT1G56500, AT1G65230, AT1G66820, AT1G71850, AT1G75000, AT2G01010, AT2G01020, AT2G01021, AT2G01023, AT2G08986, AT2G21690, AT2G21700, AT2G23672, AT2G25760, AT2G25800, AT2G32415, AT2G32600, AT2G34530, AT2G34970, AT2G35920, AT2G41760, AT2G48080, AT3G01705, AT3G05570, AT3G07910,
AT3G08630, AT3G08640, AT3G09060, AT3G13780, AT3G19630, AT3G21215, AT3G23940, AT3G28330, AT3G41979, AT3G45880, AT3G50790, AT3G55680, AT3G55690, AT3G57700, AT3G58140, AT3G58470, AT3G58480, AT3G60410, AT4G02370, AT4G02820, AT4G03950, AT4G13720, AT4G16215, AT4G25170, AT4G31010,
AT5G06280, AT5G09560, AT5G10340, AT5G16860, AT5G19900, AT5G62650, AT5G64320, ATPUP13, CAT5, CSLB01, DGL, E2F3, EMB2219, EMB3143, ENO1, EXO84B, FDM1, FHIT, GLT1, GSL1, HP6, HRD, HVA22K, IMS1, LACS6,
LBD11, LCR4, MGT4, MKK5, MSRB5, NRT1.1, NTRA, OFP12, OTP43, Phox4, PIN1, PIPK11, PTP1, PYRB, RAP2.9, RSW10, SK20, SPPL4, TBL22, TERT, Tic20-I, TMN7, TRM25
